Gene set: BIOCARTA_TGFB_PATHWAY
Species: Homo sapiens
Database: MSigDB 2026.2.Hs, BioCarta pathways
Description: TGF beta signaling pathway. TGF-beta regulates growth and proliferation of cells, blocking growth of many cell types. The TGF-beta receptor includes type 1 and type 2 subunits that are serine-threonine kinases and that signal through the SMAD family of transcriptional regulators. Defects in TGF-beta signaling, includes mutation in SMADs, have been associated with cancer in humans. Prior to activation, receptor regulated SMADs are anchored to the cell membrane by factors like SARA (SMAD Anchor for Receptor Activation) that brings the SMADs into proximity of the TGF receptor kinases. Binding of TGF induces phosphorylation and activation of the TGF-beta R1 receptor by the TGF-beta R2 receptor. The activated TGF-beta R1 phosphorylates SMAD2 and SMAD3, which bind to the SMAD4 mediator to move into the nucleus and form complexes that regulate transcription. SMADs regulate transcription in several ways, including binding to DNA, interacting with other transcription factors, and interacting with transcription corepressors and coactivators like p300 and CBP. SMAD-7 represses signaling by other SMADs to down-regulate the system. Other signaling pathways like the MAP kinase-ERK cascade are activated by TGF-beta signaling, modulate SMAD activation. SnoN also regulates TGF-beta signaling, by binding to SMADs to block transcriptional activation. TGF-beta signaling causes degradation of SnoN, releasing SMADs to regulate transcription, and also activates expression of SnoN, to down-regulate SMAD signaling at later times.

Members (19):
TAB1, EP300, SMAD7, MAP2K1, TGFB2, CDH1, APC, TGFB1, SMAD2, SMAD4, TGFBR1, MAPK3, SKIL, SMAD3, CREBBP, TGFBR2, TGFB3, MAP3K7, ZFYVE9
